# HP_APLASIA_HYPOPLASIA_OF_THE_NASAL_BONE

Organism: Homo sapiens
Source: MSigDB 2026.2.Hs, Human Phenotype Ontology

Aplasia/Hypoplasia of the nasal bone. Absence or underdevelopment of the nasal bone. [https://orcid.org/0000-0002-0736-9199]

Members (9):
- PPP1R12A (protein phosphatase 1 regulatory subunit 12A)
- SIX3 (SIX homeobox 3)
- USH1G (USH1 protein network component sans)
- TONSL (tonsoku like, DNA repair protein)
- GGCX (gamma-glutamyl carboxylase)
- PDGFRB (platelet derived growth factor receptor beta)
- SLC25A24 (solute carrier family 25 member 24)
- ALX4 (ALX homeobox 4)
- VKORC1 (vitamin K epoxide reductase complex subunit 1)

Exact source: HP:0010940
